GO term: myelin sheath adaxonal region
Species: Mus musculus
Database: Gene Ontology annotations
Description: The region of the myelin sheath nearest to the axon.
Identifier: GO:0035749
Parent terms: is a cellular anatomical structure; part of myelin sheath
Aspect: cellular component
Evidence codes: IDA direct assay; IEA electronic annotation; ISO sequence orthology

Genes annotated directly (6):
- Anxa2 (annexin A2): located in, IDA PMID:20237282
- Cnp (2',3'-cyclic nucleotide 3' phosphodiesterase): located in, ISO
- Mag (myelin-associated glycoprotein): located in, IDA PMID:12718855; ISO; IEA
- Pals1 (protein associated with LIN7 1, MAGUK family member): located in, IDA PMID:20237282
- Pten (phosphatase and tensin homolog): located in, IDA PMID:20237282
- Stx4a (syntaxin 4A (placental)): located in, IDA PMID:20237282
